LINC00290
Homo sapiens, Enrichr library lncHUB lncRNA Co-Expression

Set type: genes whose expression correlates most with the named gene across public RNA-seq samples
Resource: https://amp.pharm.mssm.edu/lnchub/

Genes (100):
ADAM11, AK5, AMPH, ARHGDIG, ATP6V1G2, BRSK1, BSN, CA11, CACNG3, CACNG8, CALM3, CAMK2A, CAMKV, CCK, CELF5, CHD5, CHN1, CNKSR2, CPNE6, CREG2, CRYBA4, CRYBB1, CRYGS, CYP46A1, DDN,
DIRAS2, DLG2, DLG4, DNAJC6, DNM1, ELMOD1, ENC1, ERC2, FBXL16, FRMPD4, GABRA4, GABRA5, GNG3, GRIN1, GRIN2B, GRM3, HPCAL4, HTR2A, HTR5A, JPH3, KCNJ4, KCNJ9, KIAA0513, KIF3C, KIF5A,
KIF5C, KLC1, MAGEE1, MAP1A, MYT1L, NAPB, NCDN, NCS1, NEUROD6, NPTXR, NRGN, NRSN1, OLFM1, PACSIN1, PHF24, PHYHIP, PNMA8C, PRKAR1B, PRKCG, PRRT2, PTPN5, RAB3A, RAB6B, RAPGEF4, RBFOX1,
RFPL1, RTN1, SCN2A, SCN2B, SEPTIN5, SH3GL2, SLC12A5, SLC17A7, SLC1A2, SLC4A10, SLC6A7, SMIM43, SNAP25, SNAP91, SNCB, STX1B, SULT4A1, SV2B, SVOP, SYN1, SYN2, TAFA1, TMEM151B, TTC9B, VSNL1
